# Nemaline myopathy

Organism: Homo sapiens
Source: Human Protein Atlas

Genes (11):
- ACTA1 (actin alpha 1, skeletal muscle)
- CFL2 (cofilin 2)
- KBTBD13 (kelch repeat and BTB domain containing 13)
- KLHL40 (kelch like family member 40)
- KLHL41 (kelch like family member 41)
- LMOD3 (leiomodin 3)
- MYPN (myopalladin)
- NEB (nebulin)
- TNNT1 (troponin T1, slow skeletal type)
- TPM2 (tropomyosin 2)
- TPM3 (tropomyosin 3)
